Organism: Mus musculus
Source: MSigDB 2026.2.Mm, GO biological process

Members (35):
- Agr2 (anterior gradient 2)
- Aimp2 (aminoacyl tRNA synthetase complex-interacting multifunctional protein 2)
- Ascl1 (achaete-scute family bHLH transcription factor 1)
- Cmtm6 (CKLF-like MARVEL transmembrane domain containing 6)
- Col6a1 (collagen, type VI, alpha 1)
- Creb1 (cAMP responsive element binding protein 1)
- Ctnnb1 (catenin beta 1)
- Fgf10 (fibroblast growth factor 10)
- Fndc3b (fibronectin type III domain containing 3B)
- Foxa1 (forkhead box A1)
- Foxa2 (forkhead box A2)
- Foxj1 (forkhead box J1)
- Foxp1 (forkhead box P1)
- Foxp4 (forkhead box P4)
- Gata6 (GATA binding protein 6)
- Grhl2 (grainyhead like transcription factor 2)
- Hoxa5 (homeobox A5)
- Igf1 (insulin-like growth factor 1)
- Klf2 (Kruppel-like transcription factor 2 (lung))
- Lta4h (leukotriene A4 hydrolase)
- Ncor2 (nuclear receptor co-repressor 2)
- Nfib (nuclear factor I/B)
- Nkx2-1 (NK2 homeobox 1)
- Ppp3r1 (protein phosphatase 3, regulatory subunit B, alpha isoform (calcineurin B, type I))
- Rbbp9 (retinoblastoma binding protein 9, serine hydrolase)
- Rbpj (recombination signal binding protein for immunoglobulin kappa J region)
- Sav1 (salvador family WW domain containing 1)
- Sox9 (SRY (sex determining region Y)-box 9)
- Spdef (SAM pointed domain containing ets transcription factor)
- Thra (thyroid hormone receptor alpha)
- Thrb (thyroid hormone receptor beta)
- Tmem38b (transmembrane protein 38B)
- Trp73 (transformation related protein 73)
- Wfdc2 (WAP four-disulfide core domain 2)
- Yap1 (yes-associated protein 1)

Gene list: GOBP_LUNG_CELL_DIFFERENTIATION
lung cell differentiation
Exact source: GO:0060479
